# CIDEC-related familial partial lipodystrophy

Organism: Homo sapiens
Source: GenCC gene-disease validity submissions

Genes (1):
- CIDEC (cell death inducing DFFA like effector c): limited (unknown, Labcorp Genetics (formerly Invitae)) PMID:20049731 PMID:32041611; supportive (autosomal recessive, Orphanet) PMID:20049731; moderate (autosomal recessive, ClinGen) PMID:17884815 PMID:18654663

Identifier: MONDO:0014098
